Neurocognitive Disorders
Homo sapiens, DisGeNET, all sources

UMLS: C4041080
Class: Mental or Behavioral Dysfunction

Score 0.3 or more (1):
INS

Score below 0.1, mostly text-mined (78):
ITIH4, APOE, ERVK-6, ERVK-32, GLS, MAP3K11, NRGN, ACHE, ADRB1, AGRP, APCS, APP, AQP4, ARR3, TSPO, CASR, CD14, CD38, CEBPB, CPE, CRP, CXADR, EPO, FGF2, HLA-C,
HMGB1, HMOX1, IFNG, IGF1, IGF2R, IL6, IL17A, MMP9, NFE2L2, PRKAR1A, PTBP1, PLAAT4, CCL2, CCL5, SLC1A2, SLC6A3, SPG7, SPP1, STAT1, TAC1, TAT, TIMP2, TP53, TYRP1, ZFP36,
ZNF142, MMP23B, MMP23A, ARTN, ADIPOQ, NR1I3, CEBPZ, TRIM13, SIRT3, SRRM2, SMUG1, RIGI, TPSG1, AUTS2, RBMS3, TMEM97, TREM2, SMOX, PNO1, ACKR3, ROBO3, DCLRE1C, MAK16, MTDH, MMP21,
KCTD7, NPS, CXADRP1
